alpha-1,6-mannosyltransferase activity
Danio rerio, Gene Ontology annotations

Catalysis of the transfer of a mannose residue to an oligosaccharide, forming an alpha-(1->6) linkage.

Identifier: GO:0000009
Synonyms: 1,6-alpha-mannosyltransferase activity
Parent terms: is a mannosyltransferase activity
Child terms with annotated genes: GDP-Man:Man(2)GlcNAc(2)-PP-Dol alpha-1,6-mannosyltransferase activity (1); dol-P-Man:Man(1)GlcN-acyl-PI alpha-1,6-mannosyltransferase activity (1)
Aspect: molecular function
Evidence codes: IEA electronic annotation

Genes annotated directly (1):
- pigv (phosphatidylinositol glycan anchor biosynthesis, class V): enables, IEA

Further genes annotated to more specific terms (1):
- alg2 (ALG2 alpha-1,3/1,6-mannosyltransferase)
